# female gamete generation

Organism: Danio rerio
Source: Gene Ontology annotations
Aspect: biological process
Evidence codes: IEA electronic annotation; IMP mutant phenotype; ISS sequence or structural similarity

Generation of the female gamete; specialised haploid cells produced by meiosis and along with a male gamete takes part in sexual reproduction.

Genes annotated directly (3):
- dcaf13 (ddb1 and cul4 associated factor 13): involved in, IEA
- nanos3 (nanos homolog 3): acts upstream of or within, IMP PMID:17418113
- prdm9 (PR domain containing 9): involved in, ISS

Further genes annotated to more specific terms (44):
- ndc80 (NDC80 kinetochore complex component)
- lepr (leptin receptor)
- nanos1 (nanos homolog 1)
- tdrd7a (tudor domain containing 7 a)
- igf3 (insulin-like growth factor 3)
- spire2 (spire-type actin nucleation factor 2)
- tdrd6a (tudor domain containing 6a)
- tdrd5 (tudor domain containing 5)
- gsdf (gonadal somatic cell derived factor)
- nemp2 (nuclear envelope integral membrane protein 2)
- pum1 (pumilio RNA-binding family member 1)
- ythdf2 (YTH N6-methyladenosine RNA binding protein F2)
- zp3.1 (zona pellucida glycoprotein 3, tandem duplicate 1)
- buc (bucky ball)
- zp3c (zona pellucida glycoprotein 3c)
- vtg2 (vitellogenin 2)
- trip13 (thyroid hormone receptor interactor 13)
- lhb (luteinizing hormone subunit beta)
- pld6 (phospholipase D family, member 6)
- meioc (meiosis specific with coiled-coil domain)
- stk31 (serine/threonine kinase 31)
- tdrd7b (tudor domain containing 7 b)
- zar1 (zygote arrest 1)
- ttk (ttk protein kinase)
- stm (starmaker)
- dctn2 (dynactin subunit 2)
- smc1b (structural maintenance of chromosomes 1B)
- hormad1 (HORMA domain containing 1)
- mettl3 (methyltransferase like 3)
- mei4 (meiosis-specific, MEI4 homolog (S. cerevisiae))
- tdrd15 (tudor domain containing 15)
- star (steroidogenic acute regulatory protein)
- nemp1 (nuclear envelope integral membrane protein 1)
- zp3.2 (zona pellucida glycoprotein 3, tandem duplicate 2)
- zfyve26 (zinc finger, FYVE domain containing 26)
- tdrd6b (tudor domain containing 6b)
- tdrd1 (tudor domain containing 1)
- henmt1 (HEN methyltransferase 1)
- fsta (follistatin a)
- paqr7b (progestin and adipoQ receptor family member VII, b)
- ddx5 (DEAD-box helicase 5)
- zp3d.2 (zona pellucida glycoprotein 3d tandem duplicate 2)
- spire1a (spire-type actin nucleation factor 1a)
- zp3a.1 (zona pellucida glycoprotein 3a, tandem duplicate 1)

Identifier: GO:0007292
Parent terms: is a gamete generation
Child terms with annotated genes: female meiotic nuclear division (5); ovulation (2); oogenesis (41)
